Organism: Homo sapiens
Source: Orphanet rare diseases and associated genes

Associated genes (2):
- AP3D1 (adaptor related protein complex 3 subunit delta 1): candidate gene tested, (not yet assessed)
- GPR143 (G protein-coupled receptor 143): disease-causing germline mutation(s)

Disease: X-linked recessive ocular albinism
X-linked recessive ocular albinism (XLOA) is a rare disorder characterized by ocular hypopigmentation, foveal hypoplasia, nystagmus, photodysphoria, and reduced visual acuity in males.
Identifier: ORPHA:54
Parent terms: is a Ocular albinism
